Organism: Rattus norvegicus
Source: Rat Genome Database, Mammalian Phenotype annotations

Genes whose perturbation gives this phenotype (1):
- Ctnnd2 (catenin delta 2): PMID:32554807

Phenotype: abnormal axon extension
abnormality in the ability of an axon to exhibit long distance growth of a single axon process from a neuron cell body involved in cellular development
Identifier: MP:0003651
Synonyms: abnormal axon elongation; abnormal axon outgrowth
Parent terms: is a abnormal axon guidance
